multiple mitochondrial dysfunctions syndrome 1
Xenopus tropicalis, Alliance of Genome Resources disease annotations

A multiple mitochondrial dysfunctions syndrome that is characterized by weakness, respiratory failure, lack of neurologic development, lactic acidosis, and early death, and has material basis in autosomal recessive inheritance of homozygous or compound heterozygous mutation in the NFU1 iron-sulfur cluster scaffold gene on chromosome 2p13.

Identifier: DOID:0080133
Synonyms: MMDS1; NFU1 deficiency; NFU1-related condition
Parent terms: is a autosomal recessive disease; is a multiple mitochondrial dysfunctions syndrome
Evidence codes: IEA electronic annotation

Associated genes (1):
- nfu1 (NFU1 iron-sulfur cluster scaffold): implicated via orthology, IEA based on NFU1 (Hsa), NFU1 (Sce), nfu-1 (Cel)
